IKZF1 mouse
Mus musculus, Enrichr library TRRUST Transcription Factors 2019

Set type: curated targets of a transcription factor
Resource: https://www.grnpedia.org/trrust/

Genes (16):
- Casz1 (castor zinc finger 1)
- Cd4 (CD4 antigen)
- Cd79a (CD79A antigen (immunoglobulin-associated alpha))
- Fgfr4 (fibroblast growth factor receptor 4)
- Igll1 (immunoglobulin lambda-like polypeptide 1)
- Il10 (interleukin 10)
- Il2 (interleukin 2)
- Il7r (interleukin 7 receptor)
- Myc (Myc proto-oncogene, bHLH transcription factor)
- Nos2 (nitric oxide synthase 2, inducible)
- Notch1 (notch 1)
- Oprd1 (opioid receptor, delta 1)
- Oprk1 (opioid receptor, kappa 1)
- Osr1 (odd-skipped related transcription factor 1)
- Prom1 (prominin 1)
- Rag1 (recombination activating 1)
